PMC2408969__F8
Homo sapiens, Harmonizome dataset PFOCR Pathway Figure Associations 2024

Deciphering the Ubiquitin-Mediated Pathway in Apicomplexan Parasites: A Potential Strategy to Interfere with Parasite Virulence (Pathway Figure Optical Character Recognition, )

Study: PMC2408969
Link: https://pfocr.wikipathways.org/figures/PMC2408969__F8.html
Set type: pathway
Association: protein-pathway associations extracted from figures in published literature
Measurement: association by literature curation

Genes (7):
APC, CDC20, CUL1, MAL, RBX1, SKP1, UBC
